Organism: Sus scrofa
Source: Gene Ontology annotations
Aspect: molecular function
Evidence codes: IEA electronic annotation

Genes annotated directly (3):
- CSGALNACT2 (chondroitin sulfate N-acetylgalactosaminyltransferase 2): enables, IEA
- CSGALNACT1 (chondroitin sulfate N-acetylgalactosaminyltransferase 1): enables, IEA
- EXTL2 (exostosin like glycosyltransferase 2): enables, IEA

GO term: glucuronylgalactosylproteoglycan 4-beta-N-acetylgalactosaminyltransferase activity
Catalysis of the reaction: D-glucuronyl-1,3-beta-D-galactosylproteoglycan + UDP-N-acetylgalactosamine = N-acetyl-D-galactosaminyl-1,4-beta-D-glucuronyl-1,3-beta-D-galactosylproteoglycan + UDP.
Identifier: GO:0047237
Synonyms: glucuronylgalactosylproteoglycan beta-1,4-N-acetylgalactosaminyltransferase activity; N-acetylgalactosaminyltransferase I activity
Parent terms: is a acetylgalactosaminyltransferase activity
